# PMC3722486 F9

Organism: Homo sapiens
Source: Enrichr library PFOCR Pathways 2023
Set type: genes read from a pathway figure of a published paper
Resource: https://pfocr.wikipathways.org/

Genes (9):
- FOXD1 (forkhead box D1)
- FOXG1 (forkhead box G1)
- LEF1 (lymphoid enhancer binding factor 1)
- MITF (melanocyte inducing transcription factor)
- MSX1 (msh homeobox 1)
- OTX1 (orthodenticle homeobox 1)
- PAX6 (paired box 6)
- SFRP2 (secreted frizzled related protein 2)
- WNT2B (Wnt family member 2B)

Study: PMC3722486
